GO term: rRNA catabolic process
Species: Canis lupus familiaris
Database: Gene Ontology annotations
Description: The chemical reactions and pathways resulting in the breakdown of rRNA, ribosomal RNA, a structural constituent of ribosomes.
Identifier: GO:0016075
Synonyms: rRNA breakdown; rRNA catabolism; rRNA degradation
Parent terms: is a RNA catabolic process; is a rRNA metabolic process
Child terms with annotated genes: nonfunctional rRNA decay (2)
Aspect: biological process
Evidence codes: IBA biological aspect of ancestor; IEA electronic annotation

Genes annotated directly: involved in, IEA (5):
ERN2, EXOSC5, XRN1, EXOSC8, TRIR

Genes annotated directly: involved in, IBA; IEA (7):
DIS3L, EXOSC4, EXOSC7, SLFN14, EXOSC9, EXOSC6, DIS3

Further genes annotated to more specific terms (2):
RIOK3, RNF10
